Phenotype: myocardium hypoplasia
Species: Mus musculus
Database: Mouse Genome Informatics, Mammalian Phenotype annotations of single-gene genotypes
Description: decrease in the number of normal cells in normal arrangement in the heart myocardium, typically resulting in decreased size
Identifier: MP:0010500
Synonyms: hypoplastic myocardium; myocardial hypoplasia
Parent terms: is a heart hypoplasia; is a abnormal myocardium layer morphology
Child terms with annotated genes: atrium myocardium hypoplasia (1); ventricle myocardium hypoplasia (71); myocardial trabeculae hypoplasia (58)

Genes whose perturbation gives this phenotype (7):
- Casz1 (castor zinc finger 1): Casz1<Gt(CJ0565)Wtsi>/Casz1<Gt(CJ0565)Wtsi> PMID:25190801
- Ep300 (E1A binding protein p300): Ep300<tm1Reck>/Ep300<+> PMID:14517255
- Kif3a (kinesin family member 3A): Kif3a<tm1Noh>/Kif3a<tm1Noh> PMID:10330409
- Med1 (mediator complex subunit 1): Med1<tm1Jkr>/Med1<tm1Jkr> PMID:11724781
- Tdg (thymine DNA glycosylase): Tdg<tm1.1Abc>/Tdg<tm1.1Abc> PMID:21722948
- Pgap2 (post-GPI attachment to proteins 2): Pgap2<clpex>/Pgap2<tm1a(EUCOMM)Wtsi> PMID:31232685
- Wt1 (WT1 transcription factor): Wt1<tm1Mlh>/Wt1<tm1Mlh> PMID:18040647

Further genes annotated to more specific terms (79):
- Mapk11 (mitogen-activated protein kinase 11)
- Myl7 (myosin, light polypeptide 7, regulatory)
- Mospd3 (motile sperm domain containing 3)
- Grk2 (G protein-coupled receptor kinase 2)
- Adgrg6 (adhesion G protein-coupled receptor G6)
- Gata4 (GATA binding protein 4)
- Calr (calreticulin)
- Ubp1 (upstream binding protein 1)
- Mef2c (myocyte enhancer factor 2C)
- Sptbn1 (spectrin beta, non-erythrocytic 1)
- Tgfb2 (transforming growth factor, beta 2)
- Tead1 (TEA domain family member 1)
- Txnrd2 (thioredoxin reductase 2)
- Wnk1 (WNK lysine deficient protein kinase 1)
- Crebbp (CREB binding protein)
- Ttn (titin)
- Zfp36l1 (zinc finger protein 36, C3H type-like 1)
- Pdcd10 (programmed cell death 10)
- Itgav (integrin alpha V)
- Lemd2 (LEM domain containing 2)
- Shc1 (src homology 2 domain-containing transforming protein C1)
- Rbpj (recombination signal binding protein for immunoglobulin kappa J region)
- Ate1 (arginyltransferase 1)
- Jarid2 (jumonji and AT-rich interaction domain containing 2)
- Btaf1 (B-TFIID TATA-box binding protein associated factor 1)
- Foxp1 (forkhead box P1)
- Map3k3 (mitogen-activated protein kinase kinase kinase 3)
- Bmp10 (bone morphogenetic protein 10)
- Vegfa (vascular endothelial growth factor A)
- Nrg1 (neuregulin 1)
- Mecom (MDS1 and EVI1 complex locus)
- Jup (junction plakoglobin)
- Pparg (peroxisome proliferator activated receptor gamma)
- Nodal (nodal growth differentiation factor)
- Ntf3 (neurotrophin 3)
- Myh10 (myosin, heavy polypeptide 10, non-muscle)
- Vcam1 (vascular cell adhesion molecule 1)
- Men1 (multiple endocrine neoplasia 1)
- Nprl3 (nitrogen permease regulator-like 3)
- Smyd1 (SET and MYND domain containing 1)
- Zfpm2 (zinc finger protein, multitype 2)
- Rxra (retinoid X receptor alpha)
- Gja1 (gap junction protein, alpha 1)
- Jmjd6 (jumonji domain containing 6)
- Pdlim3 (PDZ and LIM domain 3)
- Rbpms (RNA binding protein gene with multiple splicing)
- Egln1 (egl-9 family hypoxia-inducible factor 1)
- Dll4 (delta like canonical Notch ligand 4)
- Foxh1 (forkhead box H1)
- Fgf16 (fibroblast growth factor 16)
- Shroom3 (shroom family member 3)
- Xirp2 (xin actin-binding repeat containing 2)
- Fendrr (Foxf1 adjacent non-coding developmental regulatory RNA)
- Kdm6a (lysine (K)-specific demethylase 6A)
- Srsf5 (serine and arginine-rich splicing factor 5)
- Ncoa6 (nuclear receptor coactivator 6)
- Wasf2 (WASP family, member 2)
- Ywhae (tyrosine 3-monooxygenase/tryptophan 5-monooxygenase activation protein, epsilon polypeptide)
- Rbp4 (retinol binding protein 4, plasma)
- Tgfbr3 (transforming growth factor, beta receptor III)
- Megf8 (multiple EGF-like-domains 8)
- Mycn (Mycn proto-oncogene, bHLH transcription factor)
- Rbm24 (RNA binding motif protein 24)
- Med24 (mediator complex subunit 24)
- Gata5 (GATA binding protein 5)
- Lats2 (large tumor suppressor 2)
- Fadd (Fas associated via death domain)
- Csnk2a1 (casein kinase 2, alpha 1 polypeptide)
- Atp2a2 (ATPase, Ca++ transporting, cardiac muscle, slow twitch 2)
- Fbln1 (fibulin 1)
- Flrt2 (fibronectin leucine rich transmembrane protein 2)
- Mapk7 (mitogen-activated protein kinase 7)
- Slc8a1 (solute carrier family 8 (sodium/calcium exchanger), member 1)
- Notch1 (notch 1)
- Gys1 (glycogen synthase 1, muscle)
- Ankrd17 (ankyrin repeat domain 17)
- Akap13 (A kinase anchor protein 13)
- Pkp2 (plakophilin 2)
- Fgfr2 (fibroblast growth factor receptor 2)
